GO term: collagen fibril binding
Species: Bos taurus
Database: Gene Ontology annotations
Description: Binding to a collagen fibril.
Identifier: GO:0098633
Parent terms: is a extracellular matrix binding
Aspect: molecular function
Evidence codes: IDA direct assay; IEA electronic annotation; ISS sequence or structural similarity

Genes annotated directly (4):
- AMBP (alpha-1-microglobulin/bikunin precursor): enables, ISS
- CHADL (chondroadherin like): enables, IEA
- DCN (decorin): enables, IDA PMID:15501918
- TNXB (tenascin XB): enables, IEA
